Organism: Sus scrofa
Source: Gene Ontology annotations
Aspect: molecular function
Evidence codes: IEA electronic annotation

Genes annotated directly: enables, IEA (8):
ALDH3A2 A0A8W4F7K5 ALDH3B1 FAR1 GAPDH ALDH3A1 ALDH3B2 GAPDHS

Further genes annotated to more specific terms (20):
ADH4, ADH5, AKR1B1, ALDH16A1, ALDH18A1, ALDH1A1, ALDH1A2, ALDH1A3, ALDH1B1, ALDH1L1, ALDH1L2, ALDH2, ALDH4A1, ALDH5A1, ALDH6A1, ALDH7A1, ALDH8A1, ALDH9A1, FAR2, RDH11

GO term: oxidoreductase activity, acting on the aldehyde or oxo group of donors, NAD or NADP as acceptor
Catalysis of an oxidation-reduction (redox) reaction in which an aldehyde or ketone (oxo) group acts as a hydrogen or electron donor and reduces NAD or NADP.
Identifier: GO:0016620
Parent terms: is a oxidoreductase activity, acting on the aldehyde or oxo group of donors
Child terms with annotated genes: 3-chloroallyl aldehyde dehydrogenase activity (2); aldehyde dehydrogenase [NAD(P)+] activity (21); glutamate-5-semialdehyde dehydrogenase (NADP+) activity (1); methylmalonate-semialdehyde dehydrogenase (acylating, NAD+) activity (1); succinate-semialdehyde dehydrogenase [NAD(P)+] activity (2); delta1-pyrroline-5-carboxylate synthetase (NADP+) activity (1); glyceraldehyde-3-phosphate dehydrogenase (phosphorylating, [NAD(P)+] ) activity (3); alcohol-forming very long-chain fatty acyl-CoA reductase (NADP+) activity (2); alcohol-forming long-chain fatty acyl-CoA reductase (NADP+) activity (2)
